Gene set: PMC7994904-42003 2021 1929 MOESM3 ESM.xlsx-Supplement1-SI12-TOP 100-CTCFL CTCFL
Species: Homo sapiens
Database: Enrichr library Rummagene transcription factors
Study: PMC7994904
Set type: gene sets mined from supplementary tables of open-access papers
Resource: https://rummagene.com/

Genes (44):
CSTF1 IP6K1 SFPQ ATAD2 CTH JUN SNRPF OR5I1 S1PR1 NOSIP CCNT1 CDK4 NCOA2 ONECUT3 PDAP1 ACOX3 DEGS2 DEPDC1B POLR3G SNIP1 NCOA1 CDK3 AMT NCBP1 PCCA
NDUFAF3 TP73 DNMT3A NCOA3 ELP2 NDUFAF5 ALDH2 MEIS1 GPI GK5 SPTLC3 MAPK8 RHOA ZCRB1 NDNF LMBRD2 RIC8A MARK4 OR4D6
